GO term: melanocyte-stimulating hormone receptor activity
Species: Sus scrofa
Database: Gene Ontology annotations
Description: Combining with melanocyte-stimulating hormone to initiate a change in cell activity.
Identifier: GO:0004980
Synonyms: melanocyte stimulating hormone receptor activity; melanophore-stimulating hormone receptor activity
Parent terms: is a melanocortin receptor activity
Aspect: molecular function
Evidence codes: IBA biological aspect of ancestor; IEA electronic annotation; ISS sequence or structural similarity

Genes annotated directly (4):
- MC4R (melanocortin 4 receptor): enables, IBA; IEA
- MC1R (melanocortin 1 receptor): enables, IEA; IBA
- MC3R (melanocortin 3 receptor): enables, IBA; IEA
- MC5R (melanocortin 5 receptor): enables, IEA; ISS
